PDE(WBbt:0006747)
Caenorhabditis elegans, WormEnrichr library Anatomic Associations WormBase 2018

Set type: genes associated with an anatomical structure

Genes (47):
- arl-13 (ADP-ribosylation factor-like protein 13B)
- asic-1 (Degenerin-like protein asic-1)
- atat-2 (Alpha-tubulin N-acetyltransferase 2)
- bas-1 (Aromatic-L-amino-acid decarboxylase)
- bbs-1 (BBSome complex member BBS1)
- bbs-2 (BBSome complex member bbs-2)
- bbs-8 (Tetratricopeptide repeat protein 8)
- cat-1 (Major facilitator superfamily (MFS) profile domain-containing protein)
- cat-2 (Biopterin-dependent aromatic amino acid hydroxylase family profile domain-containing protein;Tyrosine 3-monooxygenase)
- ceh-20 (Homeobox protein ceh-20)
- che-2 (WD_REPEATS_REGION domain-containing protein)
- che-3 (Cytoplasmic dynein 2 heavy chain 1)
- dat-1 (Sodium-dependent dopamine transporter)
- dop-2 (Dopamine receptor 2)
- dyf-11 (TRAF3-interacting protein 1)
- dyf-6 (Intraflagellar transport protein 46 homolog)
- egl-36 (Potassium voltage-gated channel protein egl-36)
- F08G12.1 (Rab-like protein 6)
- fmi-1 (Cadherin EGF LAG seven-pass G-type receptor fmi-1)
- gpa-16 (Guanine nucleotide-binding protein alpha-16 subunit)
- hlh-13 (Helix-loop-helix protein 13)
- hlh-25 (Helix-loop-helix protein 25)
- ida-1 (Receptor-type tyrosine-protein phosphatase-like ida-1)
- inx-12 (Innexin-12)
- inx-3 (Innexin-3)
- mapk-15 (Mitogen-activated protein kinase 15)
- mir-124 (ncRNA)
- mtm-9 (Myotubularin-related protein 9)
- nas-3 (Zinc metalloproteinase nas-3)
- osm-12 (BBSome complex member bbs-7)
- osm-6 (Intraflagellar transport protein 52 C-terminal domain-containing protein)
- pkc-1 (Protein kinase C;Protein kinase C-like 1B)
- sax-3 (Protein sax-3)
- sulp-2 (STAS domain-containing protein)
- tba-9 (Tubulin alpha chain)
- tbb-4 (Tubulin beta-4 chain)
- tiam-1 (DH domain-containing protein)
- trpa-1 (Ion transport domain-containing protein;Transient receptor potential cation channel subfamily A member 1 homolog)
- tsp-17 (Tetraspanin-17)
- tub-1 (Tubby protein homolog 1)
- twk-46 (Two pore potassium channel protein sup-9)
- unc-115 (Actin-binding lim zn-finger protein limatin involved in axon guidance)
- unc-32 (V-type proton ATPase 116 kDa subunit a 1)
- unc-53 (Adapter protein unc-53;Calponin-homology (CH) domain-containing protein)
- unc-73 (CRAL-TRIO domain-containing protein;DH domain-containing protein;Rho guanine nucleotide exchange factor 26;Triple functional domain protein)
- unc-9 (Innexin;Innexin unc-9)
- ztf-6 (Zinc finger protein ztf-6)
